Organism: Homo sapiens
Source: DSigDB
Evidence: approved drug, ChEMBL activity

Targets (15):
- NR3C1 (nuclear receptor subfamily 3 group C member 1): Potency 562.3 nM; Potency 1000.0 nM
- GMNN (geminin DNA replication inhibitor): Potency 410.9 nM
- ATAD5 (ATPase family AAA domain containing 5): Potency 259.3 nM; Potency 163.5 nM
- PAX8 (paired box 8): AC50 414.0 nM
- RORC (RAR related orphan receptor C): Potency 9439.2 nM
- TNF (tumor necrosis factor): Potency 375.8 nM
- CYP2D6 (cytochrome P450 family 2 subfamily D member 6 (gene/pseudogene))
- STAT3 (signal transducer and activator of transcription 3): IC50 1862.0 nM
- CYP3A4 (cytochrome P450 family 3 subfamily A member 4)
- NFE2L2 (NFE2 like bZIP transcription factor 2): Potency 130.0 nM
- RGS4 (regulator of G protein signaling 4): Potency 1683.4 nM
- CYP2C9 (cytochrome P450 family 2 subfamily C member 9)
- IDH1 (isocitrate dehydrogenase (NADP(+)) 1): Potency 231.1 nM
- CYP1A2 (cytochrome P450 family 1 subfamily A member 2)
- CYP2C19 (cytochrome P450 family 2 subfamily C member 19)

Compound: digoxin
